Ganglioside GD2 (d18:1/23:0)
Homo sapiens, Harmonizome dataset HMDB Metabolites of Enzymes

Link: http://www.hmdb.ca/metabolites/HMDB11855
Set type: metabolite
Association: protein-metabolite associations by manual literature curation
Measurement: association by literature curation

Genes (39):
- B3GALT5 (beta-1,3-galactosyltransferase 5)
- B3GNT5 (UDP-GlcNAc:betaGal beta-1,3-N-acetylglucosaminyltransferase 5)
- CD1A (CD1a molecule)
- CD1B (CD1b molecule)
- CD1C (CD1c molecule)
- CD1D (CD1d molecule)
- CD1E (CD1e molecule)
- CPTP (ceramide-1-phosphate transfer protein)
- GBA2 (glucosylceramidase beta 2)
- GBGT1 (globoside alpha-1,3-N-acetylgalactosaminyltransferase 1 (FORS blood group))
- GLTP (glycolipid transfer protein)
- GLTPD2 (glycolipid transfer protein domain containing 2)
- GM2A (ganglioside GM2 activator)
- GPAA1 (glycosylphosphatidylinositol anchor attachment 1)
- LBP (lipopolysaccharide binding protein)
- NPC2 (NPC intracellular cholesterol transporter 2)
- PIGA (phosphatidylinositol glycan anchor biosynthesis class A)
- PIGB (phosphatidylinositol glycan anchor biosynthesis class B)
- PIGC (phosphatidylinositol glycan anchor biosynthesis class C)
- PIGF (phosphatidylinositol glycan anchor biosynthesis class F)
- PIGG (phosphatidylinositol glycan anchor biosynthesis class G (EMM blood group))
- PIGH (phosphatidylinositol glycan anchor biosynthesis class H)
- PIGK (phosphatidylinositol glycan anchor biosynthesis class K)
- PIGL (phosphatidylinositol glycan anchor biosynthesis class L)
- PIGM (phosphatidylinositol glycan anchor biosynthesis class M)
- PIGN (phosphatidylinositol glycan anchor biosynthesis class N)
- PIGO (phosphatidylinositol glycan anchor biosynthesis class O)
- PIGP (phosphatidylinositol glycan anchor biosynthesis class P)
- PIGQ (phosphatidylinositol glycan anchor biosynthesis class Q)
- PIGS (phosphatidylinositol glycan anchor biosynthesis class S)
- PIGT (phosphatidylinositol glycan anchor biosynthesis class T)
- PIGU (phosphatidylinositol glycan anchor biosynthesis class U)
- PIGV (phosphatidylinositol glycan anchor biosynthesis class V)
- PIGW (phosphatidylinositol glycan anchor biosynthesis class W)
- PIGX (phosphatidylinositol glycan anchor biosynthesis class X)
- PIGY (phosphatidylinositol glycan anchor biosynthesis class Y)
- PIGZ (phosphatidylinositol glycan anchor biosynthesis class Z (Gwada blood group))
- PLEKHA8 (pleckstrin homology domain containing A8)
- PLEKHA8P1 (pleckstrin homology domain containing A8 pseudogene 1)
